Cell type: Hematopoietic progenitor cell, Bone marrow, B-Acute Lymphoblastic Leukemia
Species: Homo sapiens
Database: CellMarker 2.0
Cell Ontology: CL:0002031
Papers: Extensive Remodeling of the Immune Microenvironment in B-cell Acute Lymphoblastic Leukemia. Cancer cell 2020 (PMID 32470390)
Tissue: Bone marrow
Condition: B-Acute Lymphoblastic Leukemia

Marker genes (27):
- FAM301: experiment (PMID 32470390)
- SPINK2 (serine peptidase inhibitor Kazal type 2): experiment (PMID 32470390)
- MMRN1 (multimerin 1): experiment (PMID 32470390)
- MSRB3 (methionine sulfoxide reductase B3): experiment (PMID 32470390)
- AVP (arginine vasopressin): experiment (PMID 32470390)
- HOXB6 (homeobox B6): experiment (PMID 32470390)
- FAM124B (family with sequence similarity 124 member B): experiment (PMID 32470390)
- EXD2 (exonuclease 3'-5' domain containing 2): experiment (PMID 32470390)
- AL157895.1: experiment (PMID 32470390)
- MYCT1 (MYC target 1): experiment (PMID 32470390)
- ANGPT1 (angiopoietin 1): experiment (PMID 32470390)
- CRHBP (corticotropin releasing hormone binding protein): experiment (PMID 32470390)
- ATP8B4 (ATPase phospholipid transporting 8B4 (putative)): experiment (PMID 32470390)
- FLT3 (fms related receptor tyrosine kinase 3): experiment (PMID 32470390)
- HLF (HLF transcription factor, PAR bZIP family member): experiment (PMID 32470390)
- HTR1F (5-hydroxytryptamine receptor 1F): experiment (PMID 32470390)
- HOXA3 (homeobox A3): experiment (PMID 32470390)
- CRYGD (crystallin gamma D): experiment (PMID 32470390)
- VWF (von Willebrand factor): experiment (PMID 32470390)
- LAPTM4B (lysosomal protein transmembrane 4 beta): experiment (PMID 32470390)
- KLF1 (KLF transcription factor 1): experiment (PMID 32470390)
- CLEC3B (C-type lectin domain family 3 member B): experiment (PMID 32470390)
- ELN (elastin): experiment (PMID 32470390)
- MPL (MPL proto-oncogene, thrombopoietin receptor): experiment (PMID 32470390)
- THY1 (Thy-1 cell surface antigen): experiment (PMID 32470390)
- KCNJ13 (potassium inwardly rectifying channel subfamily J member 13): experiment (PMID 32470390)
- MEIS1 (Meis homeobox 1): experiment (PMID 32470390)
